Set: COLO704
Species: Homo sapiens
Database: Harmonizome dataset CCLE Cell Line Gene Mutation Profiles
Set type: cell line
Association: gene-cell line associations by mutation of gene in cell line
Measurement: gene mutation by hybrid capture sequencing

Genes (161):
ABI1, ADAM17, ADAM22, ADAM28, ADGRG4, AFDN, AKAP12, AKAP9, ALPK1, ARHGEF12, ASH2L, ATP8B1, ATRX, AURKA, BAG6, BAX, BCL3, BCR, BICRA, BLM, BMP4, CACNB2, CAD, CARS1, CLK3,
CLTCL1, COQ8A, CREB3L2, CRTC1, CSNK1G1, CXCL12, CYLD, DDX1, DPYD, DYRK1A, EHBP1, EIF4A1, ELK1, ELL, EP300, EPS15, ERBB3, FANCE, FANCG, FASTK, FBN1, FBN2, FLI1, FMN2, FN1,
FNBP1, GMPS, GRIA3, GRK4, GRK6, GSK3A, GUCY2C, HMMR, HNF1A, HOXA13, HSP90B1, IKBKB, IL1B, ILK, ITGB1, ITPR2, JAK3, KCNH2, KLK7, KMT2C, KTN1, LDHA, LMTK2, LRP6, LRRK1,
MAML1, MAML3, MAP3K14, MAP3K5, MAPKAPK3, MAPKBP1, MASTL, MATK, MCM3AP-AS1, MECOM, MEN1, MGA, MINK1, MLLT3, MMP1, MRTFA, MSH3, MTOR, MYLK, NAV3, NCAM1, NCOA3, NEK3, NF2, NFKBIA,
NGFR, NIN, NIPBL, NR1H2, OMD, OR4E2, PAX3, PCDH15, PDE4DIP, PDIK1L, PHF3, PIK3C2G, PIK3R1, POMK, PRKAA2, PRKCG, PRKD3, PRKDC, PTEN, RALGDS, RANBP9, RB1, RECQL4, REL, RNASEL,
ROBO2, ROS1, RPL22, SEPTIN5, SET, SIK3, SLC14A1, SMARCA4, SORL1, SPRY2, STAG3, STAT5A, STAT5B, STAT6, STK25, STRADA, TAF15, TCL6, TEC, TENM1, TGFB3, TGFBR2, TNIK, TNKS2, TOP2A,
TRIM37, TRIM67, TTN, VDR, WNK4, XIAP, XPO4, YWHAQ, ZFYVE9, ZMYM2, ZNF423
